Organism: Mus musculus
Source: Alliance of Genome Resources disease annotations
Evidence codes: IEA electronic annotation

Associated genes (1):
- Gjb6 (gap junction protein, beta 6): implicated via orthology, IEA based on GJB6 (Hsa)

Disease: autosomal recessive nonsyndromic deafness 1B
An autosomal recessive nonsyndromic deafness that is characterized by prelingual onset with usually stable hearing loss and has material basis in mutation in the GJB6 gene on chromosome 13q12.
Identifier: DOID:0110476
Synonyms: autosomal recessive deafness 1B; AUTOSOMAL RECESSIVE NONSYNDROMIC HEARING LOSS 1B; DFNB1B
Parent terms: is a autosomal recessive nonsyndromic deafness
